# reduced number of teeth

Organism: Homo sapiens
Source: Harmonizome dataset HPO Gene-Disease Associations
Set type: phenotype
Association: gene-phenotype associations by mapping disease genes to disease phenotypes
Measurement: association by data aggregation

The presence of a reduced number of teeth as in Hypodontia or as in Anodontia. (Human Phenotype Ontology, HP_0009804)

Genes (161):
PROK2, FOXC1, IFT43, EIF4A3, HS6ST1, AXIN2, BLM, RAD21, NSMF, ARL6, BBS9, WNT5A, FGF8, POLR3A, MSX1, B3GLCT, GTF2I, EDA, ROR2, PIK3R1, OCRL, LIMK1, LMNA, PORCN, TTC8,
RAI1, FLRT3, OFD1, CEP152, FGD1, ANOS1, LTBP3, EVC2, FGF10, BAZ1B, PROKR2, POLR1D, FLII, RMRP, MBTPS2, LEMD3, BBS10, LAMC2, ELN, ANKRD11, CHD7, SH3BP2, VPS13B, KDM6A, BBS12,
ATR, WDR11, TRIM32, SMC3, PTH1R, NELFA, FEZF1, DUSP6, IL17RD, EVC, HMGA2, IRF6, KISS1R, NSD2, FAT4, WDPCP, CTSK, CPAP, UBR1, HESX1, LRP4, COL17A1, SEC23A, TACR3, CEP290,
LETM1, BBS2, IFT27, FLNA, TRAF6, GHR, WDR19, TP63, SLC39A13, FGF3, BBS7, TBX3, PIGL, SMC1A, NECTIN1, PITX2, CLDN1, ZMPSTE24, POLR3B, SOX10, GRHL3, WDR35, RAB23, TFAP2A, BCOR,
AKT1, PRKAR1A, TCOF1, CDH3, KMT2D, EDAR, DHCR7, CTSC, FGFR3, HDAC8, FLNB, NAA10, KCTD1, FGF17, TBL2, RBM28, FGFR1, RPS6KA3, SPRY4, PAX9, TRPV3, MKS1, FGFR2, IRX5, BBS5,
SATB2, PTEN, GLI2, TRIM37, SEMA3E, RFC2, IKBKG, CLIP2, DCAF17, RBBP8, POLR1C, RECQL4, PCNT, NIPBL, BBS1, TGFA, ITGB4, GJA1, LZTFL1, MKKS, ATRIP, ADAMTS2, SEMA3A, TFAP2B, LAMB3,
EDARADD, PTHLH, LAMA3, CCBE1, WNT10A, NFKBIA, KCNJ2, IFT122, BBS4, GTF2IRD1, DPP6

Link: http://compbio.charite.de/hpoweb/showterm?id=HP:0009804
